AC166052.1
Mus musculus, miEAA, NPInter mature

microRNAs (3):
- mmu-miR-216a-5p
- mmu-miR-488-3p
- mmu-miR-6901-5p
